Organism: Canis lupus familiaris
Source: Gene Ontology annotations
Aspect: cellular component
Evidence codes: IBA biological aspect of ancestor; IEA electronic annotation

Genes annotated directly: is active in, IEA (4):
ATAD3A, EIF2AK3, SELENON, TMX1

Genes annotated directly: is active in, IBA | located in, IEA (4):
MBOAT7, TMX2, FATE1, PDZD8

Genes annotated directly: located in, IEA (13):
- ACSL4 (acyl-CoA synthetase long chain family member 4)
- AHCYL1 (adenosylhomocysteinase like 1)
- ATG14 (autophagy related 14)
- ATG5 (autophagy related 5)
- BCAP31 (B cell receptor associated protein 31)
- CANX (calnexin)
- PSEN1 (presenilin 1)
- RAB32 (RAB32, member RAS oncogene family)
- STX17 (syntaxin 17)
- TMEM41B (transmembrane protein 41B)
- TOMM20 (translocase of outer mitochondrial membrane 20)
- TOMM40 (translocase of outer mitochondrial membrane 40)
- VPS13A (vacuolar protein sorting 13 homolog A)

GO term: mitochondria-associated endoplasmic reticulum membrane contact site
A zone of apposition between endoplasmic-reticulum and mitochondrial membranes, structured by bridging complexes. These contact sites are thought to facilitate inter-organelle calcium and phospholipid exchange.
Identifier: GO:0044233
Synonyms: endoplasmic reticulum-mitochondrion membrane contact site; ER-mitochondrion membrane contact site; mitochondria-associated ER membrane; mitochondria-associated membrane; mitochondria-endoplasmic reticulum (ER) contact
Parent terms: is a organelle membrane contact site
